Organism: Homo sapiens
Source: Harmonizome dataset CTD Gene-Chemical Interactions
Set type: chemical
Association: gene-chemical associations by manual literature curation
Measurement: association by literature curation

Genes (8):
AIFM1 BAX CASP3 CASP9 MAPK1 MAPK14 MAPK3 PARP1

Gene list: phytosphingosine
Link: http://ctdbase.org/detail.go?type=chem&acc=C012491
